# Esophageal Atresia

Organism: Homo sapiens
Source: DisGeNET, all sources
Class: Congenital Abnormality

Score 0.1 to 0.3 (24):
- SOX2 (SRY-box transcription factor 2)
- MYCN (MYCN proto-oncogene, bHLH transcription factor)
- CHD7 (chromodomain helicase DNA binding protein 7)
- ERCC4 (ERCC excision repair 4, endonuclease catalytic subunit)
- FANCB (FA complementation group B)
- FGFR1 (fibroblast growth factor receptor 1)
- FGFR2 (fibroblast growth factor receptor 2)
- ITGA6 (integrin subunit alpha 6)
- ITGB4 (integrin subunit beta 4)
- SIX6 (SIX homeobox 6)
- OTX2 (orthodenticle homeobox 2)
- PAH (phenylalanine hydroxylase)
- PLEC (plectin)
- RMRP (RNA component of mitochondrial RNA processing endoribonuclease)
- SOX3 (SRY-box transcription factor 3)
- HESX1 (HESX homeobox 1)
- SEMA3E (semaphorin 3E)
- ARNT2 (aryl hydrocarbon receptor nuclear translocator 2)
- DYNC2I1 (dynein 2 intermediate chain 1)
- WDR35 (WD repeat domain 35)
- IFT80 (intraflagellar transport 80)
- DYNC2H1 (dynein cytoplasmic 2 heavy chain 1)
- DYNC2I2 (dynein 2 intermediate chain 2)
- PROKR2 (prokineticin receptor 2)

Score below 0.1, mostly text-mined (35):
- TEF (TEF transcription factor, PAR bZIP family member)
- EFTUD2 (elongation factor Tu GTP binding domain containing 2)
- GLI3 (GLI family zinc finger 3)
- GSTM1 (glutathione S-transferase mu 1)
- GSTP1 (glutathione S-transferase pi 1)
- NOG (noggin)
- BRAF (B-Raf proto-oncogene, serine/threonine kinase)
- CEACAM5 (CEA cell adhesion molecule 5)
- CEACAM3 (CEA cell adhesion molecule 3)
- CEACAM7 (CEA cell adhesion molecule 7)
- DBI (diazepam binding inhibitor, acyl-CoA binding protein)
- EGF (epidermal growth factor)
- EYA1 (EYA transcriptional coactivator and phosphatase 1)
- FGF10 (fibroblast growth factor 10)
- FOXF1 (forkhead box F1)
- GLI1 (GLI family zinc finger 1)
- GLI2 (GLI family zinc finger 2)
- GSTT1 (glutathione S-transferase theta 1)
- KRAS (KRas proto-oncogene, GTPase)
- PCSK5 (proprotein convertase subtilisin/kexin type 5)
- PSG2 (pregnancy specific beta-1-glycoprotein 2)
- PTEN (phosphatase and tensin homolog)
- SHH (sonic hedgehog signaling molecule)
- TADA2A (transcriptional adaptor 2A)
- HNF1B (HNF1 homeobox B)
- VCP (valosin containing protein)
- VEGFA (vascular endothelial growth factor A)
- SDS (serine dehydratase)
- WDHD1 (WD repeat and HMG-box DNA binding protein 1)
- MTG2 (mitochondrial ribosome associated GTPase 2)
- AATF (apoptosis antagonizing transcription factor)
- HPGDS (hematopoietic prostaglandin D synthase)
- GER (Gastroesophageal reflux)
- SLCO6A1 (solute carrier organic anion transporter family member 6A1)
- GSTK1 (glutathione S-transferase kappa 1)

UMLS: C0014850
